Organism: Homo sapiens
Source: miEAA, NPInter mature

microRNAs (9):
hsa-miR-1207-3p, hsa-miR-145-3p, hsa-miR-2115-3p, hsa-miR-23b-3p, hsa-miR-3126-3p, hsa-miR-4291, hsa-miR-551b-3p, hsa-miR-590-3p, hsa-miR-593-3p

microRNA set: SUPT7L
